Gene set: PMC4125098-pgen.1004514.s008.xlsx-Down In SDC KO-Gene Symbol
Species: Homo sapiens
Database: Enrichr library Rummagene signatures
Study: PMC4125098
Set type: gene sets mined from supplementary tables of open-access papers
Resource: https://rummagene.com/

Labelled down (1223):
SLC67A1, GPR137B, THBS2, PRSS3P2, HS2ST1, TMC4, TAF9B, CMAS, GNPTG, SLC22A12, CLDN22, SCAMP2, CEP55, SLC7A4, EXD2, CCBE1, AFF3, P2RY14, SLC22A8, CIART, ANKRD28, GSTA1, HSD17B11, RHBDD2, TAS1R3,
MARS2, PRICKLE3, TYMS, USP2, GSE1, ATL1, SINHCAF, PFKFB3, RAD51B, DDR1, SCLY, HMGCR, ATP8B4, HSF2, SCCPDH, CLCN7, RCBTB2, CEL, CGREF1, DST, TRAPPC12, CLDN6, NRCAM, TBX20, GSTA2,
SYTL5, CDKN1C, COL6A3, SIPA1L1, TBC1D30, CCRL2, DOK3, DICER1, LTA, ABCC10, RNF157, LDLRAD3, EHF, PSMF1, WDR44, ART4, ZBTB16, PIM3, RHOT1, IL13RA2, F8A2, NME4, MPRIP, IQCH, RPS6KA2,
FOXO3, LRRC49, METAP1, PFKFB4, GPLD1, PRR15L, TRPM1, ULBP3, CDCP1, CHRM1, ZG16, NPW, NKAIN4, TLCD4, IL7, MBNL3, LRRC66, CDC50B, VASN, SLC7A2, CDKL3, TNFAIP2, AKR1B15, SPTLC2, IL17RE,
PACC1, PDZD7, MAPK6, LRP2BP, IL1R1, SLC44A3, PCSK5, EIF4E, DERL2, PRSS3, TTC17, SFPQ, CXCL3, BLK, NUP62, ENTPD2, LEMD1, SIGLEC5, AGFG1, PIK3R6, CIB3, ARHGAP22, ST6GALNAC3, MAGEA4, RAB40A,
CLCA2, PCDH19, ZMYM5, TAX1BP1, TTLL7, CACNB4, PDE4D, UBTF, CDK15, MAL, CPNE8, QTRT2, EFHD1, IFIH1, PER3, TNRC6B, SPOCK1, ZDHHC14, WDR3, ANGEL2, DNASE2B, TM4SF5, SBF1, LEPR, PATZ1,
LMO2, ARHGAP33, MPL, MED27, AGK, DCAF12L1, PLCB1, EIF2B3, CD93, ARID1B, SGMS1, SLC40A1, HSPA1B, PARD6G, IQGAP1, NLK, LENG8, GSTCD, GPR162, ETNPPL, COX8C, PODN, ZC3H4, PTK2, PRKAR1B,
TTLL6, PABPC3, SLC7A5, SPATA6, CUL9, NINL, CNGA4, NPNT, PPP2R2A, PER2, TSKS, NTRK2, POC1B, KIAA1217, ADAMTSL3, AGBL4, ESRRG, DKK3, BHLHA15, NRDC, ASB4, IFITM3, ACE2, GRIN3B, SOCS3,
TGFBR3, NAA50, WNK1, SLC25A27, GIPR, TMEM86B, ADAMTS17, HAUS6, CLPS, CAGE1, TMEFF1, FRK, NT5DC3, BCL9, RAB34, AMOTL2, CACNA1C, MMP8, CITED1, HOOK1, NAT8B, H2AC8, TCFL5, ADPGK, PDPN,
CHAC1, PGM2L1, ERI2, TMPRSS2, NAV2, GRWD1, XYLT2, ZW10, BCAT1, CEACAM18, COL6A2, CAMK4, TRRAP, PANX1, TUT1, VSIG10L, SLC5A1, LY75-CD302, MYH7B, SULT2A1, FOXP2, EIF4ENIF1, UHRF1, RAP1GAP2, POLR3F,
ADD2, ALOX12B, SKP1, ANK2, MIOX, SETD4, MRC2, SLC39A10, DENND2C, MAGEA9B, CYP7A1, TPK1, ASPHD1, ADGRG1, SMAD9, SNAPC3, TREML1, YWHAG, GINS2, CXCL1, SLC37A1, PRSS12, CELA3A, SLC6A2, SYNE1,
ADGRB3, MAD2L2, AK7, MR1, ERC2, DIP2A, ASAH2, EIF2AK4, WDR43, TDP1, CKS1B, H2AC20, CLCA1, LYAR, TRAPPC4, MMP11, MCAM, MFSD2B, AGBL2, EP300, ZDHHC6, VPREB3, RHOBTB3, HMGA2, DCTD,
GADL1, INSC, SFTPD, FAM151B, LPL, GRB10, HEXIM2, ENTREP2, DBP, DDX54, GABARAPL1, BTF3L4, GPC3, HACL1, SEZ6L2, ST3GAL2, DACH2, MYOC, FRRS1, VILL, STAMBPL1, SRPK2, PRMT6, LIPH, SLC25A21,
PPP1R1B, EPHB6, TEAD2, MYO5C, FAM110C, PTCH1, IL4R, HEPH, LRRIQ1, BSX, ANGPT2, ETV4, AGAP2, SMUG1, HSPA12A, RTTN, IKZF5, STK33, H2AC25, SIGLEC14, CLDN15, AEBP1, DPEP2, HECW1, PRSS1,
USP43, FAM170B, SLC24A5, BECN1, RHOQ, COL9A3, DLEC1, ELOVL7, SEMA3B, PNLIPRP2, ADAMTS15, ICA1, KIDINS220, EEF2K, ADAM11, SLC38A5, PLAC1, TMEM210, DYNC1I1, ERO1B, OLIG2, CALCA, FRMD4A, GLUD2, CPNE6,
CAMK2D, USP47, XRCC2, RFTN2, HSD3B2, MTCP1, YPEL1, PLEKHA8P1, OSCP1, CCDC18, TCTN2, UNC119, TTC3, PRG4, HS3ST1, BAIAP2L1, CSHL1, NRXN2, CRYBG2, SF3A1, CBLN3, LINGO4, MFN1, ALAS1, NUDT11,
SAXO2, MAPK4, KCNE3, NOC3L, ALDH5A1, CIDEC, GNAO1, ME1, SYNGAP1, CPSF4L, FFAR4, ZBTB10, GIP, CAPN6, TMTC2, TLK2, B3GNT9, RAB11FIP5, TUFT1, CEP68, FRZB, RELN, SCARA5, TCEAL5, ADAM23,
ANO1, GSPT2, PITX2, TTLL5, TAC1, HACL2, PLAGL1, SERPINH1, SLC4A10, DTX3L, COCH, PLEKHA8, HBEGF, PIMREG, CSPG5, SLC35G1, LINGO1, TTC39A, FHIT, CAD, CBX3, MFSD6, RNF41, BDNF, VOPP1,
SDC1, TSKU, CTRB1, ATP8A2, NHSL1, TAF1B, FA2H, LIPT2, MPP1, PLXNA3, SMARCAL1, MYO5A, NIPA1, WDR82, ZBTB1, CDCA7L, POLE2, GRHL1, GDF10, RNASE1, DMD, MROH2A, KCTD18, OSBPL5, ASTE1,
SLC35F2, POLQ, TMEM67, AP4E1, SOS2, RUNDC3B, CELA2A, PLCB4, UPP2, FAM13C, GNB1L, FADS1, CAPN3, ATP10D, FIBCD1, HSPG2, ZBTB6, NFASC, SUN1, GABRB3, OXNAD1, TRMT1, OPCML, STX8, MORC4,
ZYG11A, MAGEA6, ANKAR, ZBTB40, LRRC57, TNC, GALNT7, ANXA4, SRBD1, PAG1, TUBGCP6, MACO1, FDFT1, ACSS2, NR1I2, PLEKHA7, EHHADH, SLC39A7, GON4L, STAT1, SHOC2, SLC5A6, CEP97, TM9SF4, EBF4,
UNC5B, SQOR, ACOT6, CST9L, DAPK3, PRSS2, MXRA8, GDAP1, METTL8, TFPI, PGAP3, RNF14, GJB2, HRG, UNC5A, ZBED4, CST9, ALDH1A2, MID1, GPRC6A, FATE1, RIF1, SNX12, TTLL8, TNFRSF21,
DZIP1, ACVR1B, UPK1B, MCRS1, COBLL1, PTPRS, FSD1, KCNH7, NRG1, CAMTA2, WARS2, CCDC88C, NRBP2, CROCC, ARHGEF28, GRIA1, WWC2, ARMCX1, ITPR2, CDK3, PATJ, IKBKB, JADE3, MCTP1, RPGRIP1,
SRFBP1, DNAJC27, MANEA, SLC4A7, GFI1, PRDM15, TRAPPC10, OCIAD2, HIGD1B, SGIP1, RET, ZC3H12C, GRAMD1B, TMEM168, ERP27, COL11A2, DZIP3, SPRR1A, KLF13, RGS12, SELENOP, SMC2, ORC4, LSAMP, AOAH,
MAF, PROM1, RAB27B, PIGQ, FBXO33, PLK3, EFNA3, KIF2A, KLF3, FXYD4, OSGIN2, POSTN, FAM171B, SCD, PLEKHH2, CAPZB, FCRLB, ZFYVE26, GABRA5, LALBA, RCOR2, ULBP1, CRABP2, EGLN3, DPF3,
LMOD3, GREM1, IQCF6, RBM41, MRE11, SHB, RSPH10B, DND1, JUN, GINS1, GLUD1, LARGE2, SULT4A1, UTP23, GP9, UBAP2L, CTLA4, CYP1A1, ERBB4, KLHL29, CSN1S1, MED22, XRCC1, CYP39A1, DCUN1D1,
CREM, ECT2, GLIS3, SELP, CABYR, SAMD4A, CYP26A1, IVNS1ABP, ONECUT1, MATN2, ARHGEF9, NOCT, NF1, TGFB2, MTMR1, SV2C, SIGLEC6, CAPN8, BCL2L13, PDXK, UBXN10, ZBTB25, MEIS1, PCDH10, EIF2AK3,
HNF4G, FAM120B, OLIG1, MGAT5, TRPM6, BMPER, CIT, CCDC82, VPS25, CST9LP1, PDE10A, PDP1, TMEM176B, RAB27A, PNLIPRP1, CYB5R4, EBF3, TRNP1, UPK3B, ZCCHC3, COQ10B, CSTF2, PIK3C2G, MOG, TEF,
CSH2, ANK3, ANKRD6, ZFP30, FGF13, MAGEA8, SNPH, ATP1A3, DLG2, RESP18, NAP1L3, SNCAIP, JAZF1, CTRC, CATSPERD, ORC6, PNLIP, KDM2B, PSME3, PTPDC1, USP54, CCDC93, STXBP4, KIT, NFAT5,
TOR1AIP2, SOCS5, MIPOL1, TOR1AIP1, ADAM12, THADA, GOLIM4, KIF26B, MPP4, PPP2R2C, SAMD13, ANXA3, TCEA2, OBI1, PALM2AKAP2, C5AR1, CD34, MAGEA9, CEP135, MED17, NEK8, RCAN2, RTEL1, ULBP2, ARHGEF12,
CHAF1B, STARD3NL, MME, YME1L1, LRFN1, ANXA13, SESTD1, CTRB2, CRISP2, E2F2, LATS1, SLC34A2, PJA2, DYNC2H1, PPM1L, MTHFD1L, ZSCAN20, AP1S3, DLL3, CACNB2, ITGB3, PRSS8, TUBG2, MSANTD3-TMEFF1, PRPS1L1,
GALR2, BOC, PDZRN4, PTHLH, LYSMD2, NRG4, MTERF3, CTSA, FNDC7, AIRE, ECE2, GSC2, MCM10, LPIN2, ZCCHC4, YY1AP1, CLDN18, KIFC1, TNIK, FBLL1, PCDH17, VWA3B, FASTKD3, SRC, GFM2,
BANK1, APBA2, SNX20, KIFAP3, CSH1, HMGB1, DOK4, SLC6A4, TOM1L1, SERINC5, CPQ, AKAP11, F8A1, FTO, MANSC1, BCL2L11, PLEC, KCNJ16, ORM2, PLP1, SYCP2, SMOX, ABCG2, MSRA, MEGF9,
TMEM213, CELF2, MAGI2, DRP2, IFITM1, TNFRSF1B, SLC35A2, DEFB1, KLHL15, ANKRD22, HEATR5A, KCNAB1, APH1B, AIFM3, TTC28, GDNF, TOM1, SLC26A3, PYGO1, TLCD3B, ABI2, LARGE1, ALDOA, SNX14, SEC14L1,
CHMP4C, DCLRE1B, MALL, QRFPR, IARS2, LIN9, ONECUT3, VRK1, PCM1, ARL2BP, GATA3, HHAT, CAND2, SLURP1, RSAD1, MAN2A2, GAS7, PCDH11Y, SPC25, CD83, AQP4, AKR1B10, SDK1, DMBT1, MESP2,
PDE5A, SGTB, GADD45B, BOLA2B, CIDEB, H2AC4, BCAS3, MAST1, TSR1, BOLA2, UNC93A, ADCK5, VAV1, STARD9, ARRDC3, RAB40B, TNFSF13B, SRCAP, CDYL, RPSA2, MBLAC1, MAGEA10, AGL, ZBTB20, PIK3C2B,
CELA3B, GARIN5A, CARF, CD276, GPATCH4, SLC35E3, HSD3B1, RAB38, MYO15B, GABARAPL3, RPAP1, GH1, THRSP, NAT8, SI, ACCS, OBP2B, GSTA3, TBC1D8, TSPYL4, HIVEP2, MSI1, MAPK9, SSU72, XIRP1,
DNAJB13, CARMIL3, SFXN5, PPP1R3E, TKFC, NNMT, H2BC1, IL17RB, GPSM1, EVI5L, PPP4R4, SOHLH2, NPDC1, IRAK1BP1, TMEM138, TUSC3, CLDN7, ORM1, CDON, GJA1, RRAGB, ALKBH1, ARHGAP8, EEF1D, SFRP1,
CXCL2, ABLIM1, KHDRBS3, IER3, NAALADL2, SCGB1A1, KCP, PCDHGB1, ATP8A1, CELA2B, DNAJB9, ENOX2, CRYL1, TSPAN3, PIK3R5, SRGAP1, TBC1D24, LMTK1, KCNIP3, SUV39H1, DCAF17, SYDE2, CABP2, STN1, CDH4,
OPRM1, ANKRD7, S100G, ACAP3, CRISPLD2, SMYD3, AMPD3, ATR, AQP5, NUP205, CPM, MTTP, RANBP3L, DTX3, SYT3, GSTM2, CDH10, CD33, BCL6, TREM2, NFE2L3, GATA5, OBP2A, XPO4, CTRL,
GPM6A, ME3, DPH2, TFDP2, DUSP1, PSD3, IL22RA2, CELSR2, SCUBE1, SLC4A5, PPAT, FCAMR, FAM174B, MAGEA11, SLC35D1, RAB40AL, TULP1, LHX3, GPR6, MPHOSPH9, RPS6KC1, TLR8, ERMP1, SLC9A7, RBM10,
CPEB1, GUCY2C, SPOCK2, NUDT10, SMYD1, PHIP, RASL11A, AMER2, GSTA5, CNTNAP4, RNASE12, MAB21L2, LMBR1, EXOC6B, UAP1L1, RICTOR, DENND6B, AFP, ITGA6, DRC11, MUTYH, NT5C3A, ATRX, SETD7, RASSF3,
RHOB, CDK14, TDRD5, WEE1, ZFP36, KLHDC8A, GADD45G, DMRT3, SBF2, HMMR, PTAR1, MEP1A, SLC66A2, CXADR, BNIP2, ORC2, NR3C2, CHST7, ARMCX6, G2E3, SULT1C2, TMEM198, SLC20A1, PDLIM1, NRG2,
SLC31A2, LRRC24, UBE2F, LY75, IQGAP2, CDH18, CAVIN1, HYAL3, CFAP73, GLYR1, MMP13, RSPH10B2, ALAD, FRMD5, TMEM120B, B3GLCT, SEMA5A, SYT8, FCGBP, SEMA5B, RBM34, EFNA2, ELF5, ADORA1, PIH1D2,
PTGFR, ACTR6, PTPN13, RPSA, SUGP1, TMEM209, TNFRSF12A, TXNDC16, ABO, DCAF12L2, GSG1, BRD3, TIMM10, HERPUD2, CHRAC1, FAM120C, CES4A, LHX9, KAT8, EXOSC5, TOGARAM1, MAGEA3, BPIFB2, MMP9, ARHGAP12,
TFRC, MICAL2, CYYR1, POU2F1, CDKN1A, CPEB3, GPNMB, PACS1, RTN1, PDZK1IP1, CCDC68, SORT1, DYNC2LI1, GLS, FMNL2, L3MBTL2, MYCBP2, CDK5R1, RUFY2, DOCK1, SLF1, HOXA13, CALN1, CPA1, ENPP6,
SAMD5, F8A3, TMEM150C, A1CF, UMOD, ZDHHC23, ARMCX2, THBS1, OTOA, TRMT61A, TMEM39A, DSG3, PABPC1, ARHGEF6, RPS2, MBTD1, CYP2U1, PIEZO2, ASPG, PABIR2, NRGN, CHADL, PLK5, FNDC5, LDLR,
POLR2G, GP2, KIF16B, SORBS2, LRTM1, KBTBD8, NIF3L1, MPV17L, FAM161A, CCL17, FAM135A, ADAMTS10, GH2, NSUN3, BIVM, CORT, RAPGEF3, PCDH11X, ZNF292, PPM1H, TCEAL1, SLC38A2, GDF15, JPH4, ABCB9,
PAQR7, FAM171A2, WIF1, PAK5, ILDR2, HTATIP2, VBP1, HPCA, CDK6, ST6GALNAC2, AKAP13, PER1, ELAVL3, SLC22A7, MMP12, KCNH4, NPTX1, FAM110B, ARHGAP19, TRIM47, CCDC169-SOHLH2, SCAMP5, MID2
